# atopic dermatitis

Organism: Rattus norvegicus
Source: Alliance of Genome Resources disease annotations
Evidence codes: IEA electronic annotation

An allergic contact dermatitis that is a chronically relapsing inflammatory allergic response located in the skin that causes itching and flaking.

Associated genes (94):
- Adam17 (ADAM metallopeptidase domain 17): implicated via orthology, IEA based on Adam17 (Mmu)
- Apoc1 (apolipoprotein C1): implicated via orthology, IEA based on APOC1 (Hsa)
- Apoe (apolipoprotein E): implicated via orthology, IEA based on APOE (Hsa)
- Bdnf (brain-derived neurotrophic factor): implicated via orthology, IEA based on BDNF (Hsa)
- C3 (complement C3): marker via orthology, IEA based on C3 (Hsa)
- Casp1 (caspase 1): implicated via orthology, IEA based on CASP1 (Hsa)
- Casp8 (caspase 8): implicated via orthology, IEA based on Casp8 (Mmu)
- Ccl20 (C-C motif chemokine ligand 20): marker via orthology, IEA based on CCL20 (Hsa)
- Ccl26 (C-C motif chemokine ligand 26): marker via orthology, IEA based on CCL26 (Hsa)
- Ccl27 (C-C motif chemokine ligand 27): marker via orthology, IEA based on CCL27 (Hsa)
- Ccr2 (C-C motif chemokine receptor 2): marker via orthology, IEA based on CCR2 (Hsa)
- Ccr3 (C-C motif chemokine receptor 3): marker via orthology, IEA based on CCR3 (Hsa)
- Ccr5 (C-C motif chemokine receptor 5): marker via orthology, IEA based on CCR5 (Hsa)
- Cd40 (CD40 molecule): marker via orthology, IEA based on CD40 (Hsa)
- Cdsn (corneodesmosin): marker via orthology, IEA based on CDSN (Hsa)
- Cldn1 (claudin 1): marker via orthology, IEA based on CLDN1 (Hsa) | implicated via orthology, IEA based on CLDN1 (Hsa), Cldn1 (Mmu)
- Cldn23 (claudin 23): marker via orthology, IEA based on CLDN23 (Hsa)
- Cma1 (chymase 1): implicated via orthology, IEA based on CMA1 (Hsa)
- Col6a5 (collagen type VI alpha 5 chain): implicated via orthology, IEA based on COL6A5 (Hsa)
- Ctla4 (cytotoxic T-lymphocyte-associated protein 4): marker via orthology, IEA based on CTLA4 (Hsa) | implicated via orthology, IEA based on CTLA4 (Hsa)
- Ctse (cathepsin E): implicated via orthology, IEA based on Ctse (Mmu)
- Cx3cl1 (C-X3-C motif chemokine ligand 1): marker via orthology, IEA based on CX3CL1 (Hsa)
- Cx3cr1 (C-X3-C motif chemokine receptor 1): marker via orthology, IEA based on CX3CR1 (Hsa)
- Dock8 (dedicator of cytokinesis 8): implicated via orthology, IEA based on DOCK8 (Hsa)
- Ear1 (eosinophil-associated, ribonuclease A family, member 1): marker via orthology, IEA based on RNASE3 (Hsa)
- Ear1l1 (eosinophil-associated, ribonuclease A family, member 1 like 1): marker via orthology, IEA based on RNASE3 (Hsa)
- F2 (coagulation factor II, thrombin): marker via orthology, IEA based on F2 (Hsa)
- Fcgr2a (Fc gamma receptor 2A): marker via orthology, IEA based on FCGR2A (Hsa)
- Fcgr2al1 (Fc gamma receptor 2A like 1): marker via orthology, IEA based on FCGR2A (Hsa)
- Flg (filaggrin): implicated via orthology, IEA based on FLG (Hsa)
- Gstm1 (glutathione S-transferase mu 1): implicated via orthology, IEA based on GSTM1 (Hsa)
- Gstm2 (glutathione S-transferase mu 2): implicated via orthology, IEA based on GSTM1 (Hsa)
- Gstp1 (glutathione S-transferase pi 1): implicated via orthology, IEA based on GSTP1 (Hsa)
- Gstt1 (glutathione S-transferase theta 1): implicated via orthology, IEA based on GSTT1 (Hsa)
- Havcr1 (hepatitis A virus cellular receptor 1): implicated via orthology, IEA based on HAVCR1 (Hsa)
- Havcr1l1 (hepatitis A virus cellular receptor 1 like 1): implicated via orthology, IEA based on HAVCR1 (Hsa)
- Havcr1l2 (hepatitis A virus cellular receptor 1 like 2): implicated via orthology, IEA based on HAVCR1 (Hsa)
- Hnmt (histamine N-methyltransferase): implicated via orthology, IEA based on HNMT (Hsa)
- Ifng (interferon gamma): marker via orthology, IEA based on IFNG (Hsa)
- Il13 (interleukin 13): implicated via orthology, IEA based on IL13 (Hsa); IEA based on IL13 (Hsa), Il13 (Mmu) | marker via orthology, IEA based on IL13 (Hsa)
- Il13ra1 (interleukin 13 receptor subunit alpha 1): marker via orthology, IEA based on IL13RA1 (Hsa)
- Il13ra1-ps1 (interleukin 13 receptor subunit alpha 1, pseudogene 1): marker via orthology, IEA based on IL13RA1 (Hsa)
- Il13ra2 (interleukin 13 receptor subunit alpha 2): marker via orthology, IEA based on IL13RA2 (Hsa)
- Il17a (interleukin 17A): marker via orthology, IEA based on IL17A (Hsa)
- Il17f (interleukin 17F): marker via orthology, IEA based on IL17F (Hsa)
- Il18 (interleukin 18): marker via orthology, IEA based on IL18 (Hsa) | implicated via orthology, IEA based on IL18 (Hsa), Il18 (Mmu)
- Il2 (interleukin 2): implicated via orthology, IEA based on IL2 (Hsa)
- Il21r (interleukin 21 receptor): marker via orthology, IEA based on IL21R (Hsa)
- Il25 (interleukin 25): marker via orthology, IEA based on IL25 (Hsa)
- Il4 (interleukin 4): marker via orthology, IEA based on IL4 (Hsa) | implicated via orthology, IEA based on IL4 (Hsa), Il4 (Mmu)
- Il4r (interleukin 4 receptor): implicated via orthology, IEA based on IL4R (Hsa)
- Il5 (interleukin 5): marker via orthology, IEA based on IL5 (Hsa)
- Klk7 (kallikrein-related peptidase 7): implicated via orthology, IEA based on KLK7 (Hsa)
- LOC100361866 (eosinophil cationic protein-like): marker via orthology, IEA based on RNASE3 (Hsa)
- Mbl2 (mannose binding lectin 2): implicated via orthology, IEA based on MBL2 (Hsa)
- Ms4a2 (membrane spanning 4-domains A2): implicated via orthology, IEA based on MS4A2 (Hsa)
- Nat1 (N-acetyltransferase 1): implicated via orthology, IEA based on NAT2 (Hsa)
- Nat2 (N-acetyltransferase 2): implicated via orthology, IEA based on NAT2 (Hsa)
- Nat3 (N-acetyltransferase 3): implicated via orthology, IEA based on NAT2 (Hsa)
- Nfkbia (NFKB inhibitor alpha): implicated via orthology, IEA based on Nfkbia (Mmu)
- Nfkbiz (NFKB inhibitor zeta): implicated via orthology, IEA based on Nfkbiz (Mmu)
- Ngf (nerve growth factor): marker via orthology, IEA based on NGF (Hsa)
- Ngfr (nerve growth factor receptor): marker via orthology, IEA based on NGFR (Hsa)
- Nod1 (nucleotide-binding oligomerization domain containing 1): implicated via orthology, IEA based on NOD1 (Hsa)
- Npsr1 (neuropeptide S receptor 1): implicated via orthology, IEA based on NPSR1 (Hsa)
- Nr1i2 (nuclear receptor subfamily 1, group I, member 2): implicated via orthology, IEA based on NR1I2 (Hsa)
- Ntrk1 (neurotrophic receptor tyrosine kinase 1): marker via orthology, IEA based on NTRK1 (Hsa)
- Pcdh1 (protocadherin 1): implicated via orthology, IEA based on PCDH1 (Hsa)
- Phf11 (PHD finger protein 11): implicated via orthology, IEA based on PHF11 (Hsa)
- Phf11a (PHD finger protein 11A): implicated via orthology, IEA based on PHF11 (Hsa)
- Phf11b (PHD finger protein 11B): implicated via orthology, IEA based on PHF11 (Hsa)
- Relb (RELB proto-oncogene, NF-kB subunit): implicated via orthology, IEA based on Relb (Mmu)
- Rnase17 (ribonuclease 17): marker via orthology, IEA based on RNASE3 (Hsa)
- Rnase3 (ribonuclease A family member 3): marker via orthology, IEA based on RNASE3 (Hsa)
- Selp (selectin P): implicated via orthology, IEA based on SELP (Hsa)
- Sharpin (SHANK-associated RH domain interactor): implicated via orthology, IEA based on Sharpin (Mmu)
- Shoc2 (SHOC2 leucine-rich repeat scaffold protein): implicated via orthology, IEA based on SHOC2 (Hsa)
- Spink5 (serine peptidase inhibitor, Kazal type 5): implicated via orthology, IEA based on SPINK5 (Hsa)
- Stat6 (signal transducer and activator of transcription 6): implicated via orthology, IEA based on STAT6 (Hsa)
- Tgfb1 (transforming growth factor, beta 1): implicated via orthology, IEA based on TGFB1 (Hsa)
- Timd2 (T-cell immunoglobulin and mucin domain containing 2): implicated via orthology, IEA based on HAVCR1 (Hsa)
- Timd4 (T-cell immunoglobulin and mucin domain containing 4): implicated via orthology, IEA based on TIMD4 (Hsa)
- Tlr2 (toll-like receptor 2): implicated via orthology, IEA based on TLR2 (Hsa)
- Tlr4 (toll-like receptor 4): implicated via orthology, IEA based on TLR4 (Hsa)
- Tlr7 (toll-like receptor 7): implicated via orthology, IEA based on TLR7 (Hsa)
- Tlr8 (toll-like receptor 8): implicated via orthology, IEA based on TLR8 (Hsa)
- Tmem79 (transmembrane protein 79): implicated via orthology, IEA based on Tmem79 (Mmu)
- Tnf (tumor necrosis factor): implicated via orthology, IEA based on TNF (Hsa)
- Tnfaip6 (TNF alpha induced protein 6): marker via orthology, IEA based on TNFAIP6 (Hsa)
- Traf3ip2 (Traf3 interacting protein 2): implicated via orthology, IEA based on Traf3ip2 (Mmu)
- Trpv3 (transient receptor potential cation channel, subfamily V, member 3): implicated via orthology, IEA based on Trpv3 (Mmu)
- Tslp (thymic stromal lymphopoietin): implicated via orthology, IEA based on TSLP (Hsa), Tslp (Mmu) | marker via orthology, IEA based on TSLP (Hsa)
- Vdr (vitamin D receptor): implicated via orthology, IEA based on VDR (Hsa)
- Wasl (WASP like actin nucleation promoting factor): implicated via orthology, IEA based on Wasl (Mmu)

Identifier: DOID:3310
Synonyms: allergic dermatitis; ATOD; atopic dermatitides; atopic eczema; atopic neurodermatitides; atopic neurodermatitis
Parent terms: is a allergic contact dermatitis; is a Immediate Hypersensitivity; is a Genetic Skin Diseases
Child terms with annotated genes: atopic dermatitis 2 (1)
